Organism: Homo sapiens
Source: Harmonizome dataset COMPARTMENTS Text-mining Protein Localization Evidence Scores
Set type: cellular component
Association: protein-cellular component associations from automated text-mining of biomedical literature
Measurement: association by text-mining

Genes (90):
- ZP3 (zona pellucida glycoprotein 3)
- ZP2 (zona pellucida glycoprotein 2)
- ZP1 (zona pellucida glycoprotein 1)
- ZP4 (zona pellucida glycoprotein 4)
- FES (FES proto-oncogene, tyrosine kinase)
- PKDREJ (polycystin family receptor for egg jelly)
- LMLN (leishmanolysin like peptidase)
- SPATA1 (spermatogenesis associated 1)
- MFGE8 (milk fat globule EGF and factor V/VIII domain containing)
- MSMP (microseminoprotein, prostate associated)
- CATSPERB (catsper channel auxiliary subunit beta)
- CATSPERG (catsper channel auxiliary subunit gamma)
- B4GALT6 (beta-1,4-galactosyltransferase 6)
- GCHFR (GTP cyclohydrolase I feedback regulator)
- KLK11 (kallikrein related peptidase 11)
- FURIN (furin, paired basic amino acid cleaving enzyme)
- OVGP1 (oviductal glycoprotein 1)
- KCNU1 (potassium calcium-activated channel subfamily U member 1)
- SPINK2 (serine peptidase inhibitor Kazal type 2)
- ACR (acrosin)
- LECT2 (leukocyte cell derived chemotaxin 2)
- MSH6 (mutS homolog 6)
- CTRL (chymotrypsin like)
- LPO (lactoperoxidase)
- PDPN (podoplanin)
- IZUMO1 (izumo sperm-oocyte fusion 1)
- PSMA1 (proteasome 20S subunit alpha 1)
- NAT10 (N-acetyltransferase 10)
- HACD3 (3-hydroxyacyl-CoA dehydratase 3)
- MUC3A (mucin 3A, cell surface associated)
- WRNIP1 (WRN helicase interacting protein 1)
- PLVAP (plasmalemma vesicle associated protein)
- HPX (hemopexin)
- HLA-DQB1 (major histocompatibility complex, class II, DQ beta 1)
- RNPEP (arginyl aminopeptidase)
- CTSZ (cathepsin Z)
- CPLX1 (complexin 1)
- CPLX2 (complexin 2)
- DCSTAMP (dendrocyte expressed seven transmembrane protein)
- NADK (NAD kinase)
- GANC (glucosidase alpha, neutral C)
- CATSPER1 (cation channel sperm associated 1)
- SPN (sialophorin)
- MSMB (microseminoprotein beta)
- DMBT1 (deleted in malignant brain tumors 1)
- LDLR (low density lipoprotein receptor)
- CD52 (CD52 molecule)
- TNFRSF11A (TNF receptor superfamily member 11a)
- AMBP (alpha-1-microglobulin/bikunin precursor)
- UBA1 (ubiquitin like modifier activating enzyme 1)
- CYP19A1 (cytochrome P450 family 19 subfamily A member 1)
- ESR1 (estrogen receptor 1)
- TAMALIN (trafficking regulator and scaffold protein tamalin)
- FADS2 (fatty acid desaturase 2)
- NAGA (alpha-N-acetylgalactosaminidase)
- PSMB10 (proteasome 20S subunit beta 10)
- LCAT (lecithin-cholesterol acyltransferase)
- HSPA1B (heat shock protein family A (Hsp70) member 1B)
- HEXD (hexosaminidase D)
- TECTA (tectorin alpha)
- THRB (thyroid hormone receptor beta)
- FRY (FRY microtubule binding protein)
- MANBA (mannosidase beta)
- PER1 (period circadian regulator 1)
- DECR1 (2,4-dienoyl-CoA reductase 1)
- VDAC2 (voltage dependent anion channel 2)
- EFNA5 (ephrin A5)
- DBI (diazepam binding inhibitor, acyl-CoA binding protein)
- ERVW-1 (endogenous retrovirus group W member 1, envelope)
- HAND2 (heart and neural crest derivatives expressed 2)
- HEXB (hexosaminidase subunit beta)
- PER2 (period circadian regulator 2)
- TGM1 (transglutaminase 1)
- UGT1A3 (UDP glucuronosyltransferase family 1 member A3)
- HSPA1A (heat shock protein family A (Hsp70) member 1A)
- GSR (glutathione-disulfide reductase)
- UGT1A7 (UDP glucuronosyltransferase family 1 member A7)
- UGT1A10 (UDP glucuronosyltransferase family 1 member A10)
- UGT1A4 (UDP glucuronosyltransferase family 1 member A4)
- UGT1A5 (UDP glucuronosyltransferase family 1 member A5)
- UGT1A8 (UDP glucuronosyltransferase family 1 member A8)
- UGT1A9 (UDP glucuronosyltransferase family 1 member A9)
- LGALS7 (galectin 7)
- CAT (catalase)
- MPO (myeloperoxidase)
- UGT1A1 (UDP glucuronosyltransferase family 1 member A1)
- MUC2 (mucin 2, oligomeric mucus/gel-forming)
- FTL (ferritin light chain)
- FTH1 (ferritin heavy chain 1)
- WNT3A (Wnt family member 3A)

Gene list: egg coat
A specialized extracellular matrix that surrounds the ovum of animals. The egg coat provides structural support and can play an essential role in oogenesis, fertilization and early development. (Gene Ontology, GO_0035805)
